Organism: Homo sapiens
Source: GTRD 20.06 (part 6 of 7)
Method: at least one ChIP-seq meta-cluster of the factor in the promoter, -1000 to +100 bp from the transcription start site

Bound genes, continued:
PFKFB2, PFKFB3, PFKFB3-AS1, PFKFB4, PFKL, PFKM, PFKP, PFN1, PFN2, PFN4, PGAM1, PGAM5, PGAP1, PGAP2, PGAP3, PGAP4, PGAP6, PGBD1, PGBD2, PGBD4, PGBD5, PGCKA1, PGD, PGF, PGGHG,
PGGT1B, PGK1, PGLS, PGLS-DT, PGLYRP2, PGM1, PGM2, PGM2L1, PGM3, PGM5, PGM5P2, PGM5P3-AS1, PGP, PGR, PGRMC1, PGRMC2, PGS1, PHACTR1, PHACTR2, PHACTR3, PHACTR4, PHAF1, PHAX, PHB1, PHB2,
PHC1, PHC2, PHC3, PHETA1, PHF1, PHF10, PHF11, PHF12, PHF13, PHF14, PHF19, PHF2, PHF20, PHF20L1, PHF21A, PHF21B, PHF23, PHF3, PHF5A, PHF6, PHF7, PHF8, PHGDH, PHIP, PHKA2,
PHKB, PHKG1, PHKG2, PHLDA1, PHLDA1-AS1, PHLDA2, PHLDA3, PHLDB1, PHLDB2, PHLDB3, PHLPP1, PHOSPHO1, PHOSPHO2, PHPT1, PHRF1, PHTF1, PHTF2, PHYH, PHYHD1, PHYHIP, PHYKPL, PI15, PI16, PI4K2A, PI4K2B,
PI4KA, PI4KB, PIAS1, PIAS2, PIAS3, PIAS4, PIBF1, PICALM, PICART1, PICK1, PIDD1, PIERCE1, PIERCE2, PIEZO1, PIEZO2, PIF1, PIGA, PIGB, PIGBOS1, PIGC, PIGF, PIGG, PIGH, PIGK, PIGL,
PIGM, PIGN, PIGO, PIGO-AS1, PIGP, PIGQ, PIGS, PIGT, PIGU, PIGV, PIGW, PIGX, PIGZ, PIH1D1, PIH1D2, PIK3AP1, PIK3C2A, PIK3C2B, PIK3C3, PIK3CA, PIK3CA-DT, PIK3CB, PIK3CD, PIK3CD-AS1, PIK3CD-AS2,
PIK3CG, PIK3IP1, PIK3R1, PIK3R2, PIK3R3, PIK3R4, PIK3R5, PIKFYVE, PILRA, PIM1, PIM2, PIM3, PIMREG, PIN1, PIN1-DT, PIN4, PINK1, PINLYP, PINX1, PIP4K2A, PIP4K2B, PIP4K2C, PIP4P1, PIP4P2, PIP5K1A,
PIP5K1C, PIP5KL1, PIPOX, PIR, PIRAT1, PISD, PITHD1, PITPNA, PITPNA-AS1, PITPNB, PITPNC1, PITPNM1, PITPNM2, PITPNM3, PITRM1, PITRM1-AS1, PITX1, PITX3, PIWIL2, PIWIL4, PJA1, PJA2, PJVK, PKD1, PKD1L1,
PKD1L2, PKD1L3, PKD1P6, PKD2, PKD2L2, PKDCC, PKIA, PKIB, PKIG, PKM, PKMYT1, PKN1, PKN2, PKN3, PKNOX1, PKNOX2, PKNOX2-DT, PKP2, PKP3, PKP4, PLA1A, PLA2G12A, PLA2G15, PLA2G2C, PLA2G2D,
PLA2G4A, PLA2G4C, PLA2G4E-AS1, PLA2G6, PLA2R1, PLAA, PLAAT3, PLAAT4, PLAC8, PLAC9, PLAG1, PLAGL2, PLAT, PLAU, PLAUR, PLB1, PLBD1, PLBD1-AS1, PLBD2, PLCB2, PLCB3, PLCB4, PLCD1, PLCD3, PLCG1,
PLCH1, PLCL1, PLCL2, PLCXD1, PLCXD2, PLD1, PLD2, PLD3, PLD6, PLEC, PLEK, PLEK2, PLEKHA1, PLEKHA2, PLEKHA3, PLEKHA4, PLEKHA5, PLEKHA6, PLEKHA7, PLEKHA8, PLEKHA8P1, PLEKHB1, PLEKHB2, PLEKHF1, PLEKHF2,
PLEKHG1, PLEKHG2, PLEKHG3, PLEKHG4, PLEKHG5, PLEKHG7, PLEKHH1, PLEKHH2, PLEKHH3, PLEKHJ1, PLEKHM1, PLEKHM1P1, PLEKHM2, PLEKHM3, PLEKHO1, PLEKHO2, PLGRKT, PLIN2, PLIN3, PLIN4, PLK1, PLK2, PLK3, PLK4, PLK5,
PLLP, PLN, PLOD1, PLOD2, PLOD3, PLP1, PLP2, PLPBP, PLPP1, PLPP3, PLPP4, PLPP6, PLPP7, PLPPR2, PLPPR3, PLRG1, PLS1, PLS3, PLS3-AS1, PLSCR1, PLSCR2, PLSCR3, PLSCR4, PLTP, PLVAP,
PLXDC1, PLXDC2, PLXNA2, PLXNA3, PLXNA4, PLXNB1, PLXNB2, PLXNB3, PLXNC1, PLXND1, PM20D2, PMAIP1, PMEL, PMEPA1, PMF1, PMF1-BGLAP, PMFBP1, PML, PMM1, PMP22, PMPCA, PMPCB, PMS1, PMS2, PMS2CL,
PMS2P3, PMS2P4, PMS2P7, PMVK, PNCK, PNISR, PNKD, PNKP, PNMA1, PNMA8A, PNMT, PNN, PNO1, PNP, PNPLA1, PNPLA2, PNPLA3, PNPLA4, PNPLA6, PNPLA7, PNPLA8, PNPO, PNPT1, PNRC1, PNRC1-DT,
PNRC2, POC1A, POC1B-GALNT4, POC5, PODXL, POFUT1, POFUT2, POFUT3, POFUT4, POGK, POGLUT1, POGLUT2, POGLUT3, POGZ, POLA1, POLA2, POLB, POLD1, POLD2, POLD3, POLD4, POLDIP2, POLDIP3, POLE, POLE2,
POLE3, POLE4, POLG, POLG-DT, POLG2, POLH, POLI, POLK, POLL, POLM, POLN, POLQ, POLR1A, POLR1B, POLR1C, POLR1E, POLR1F, POLR1G, POLR1H, POLR1HASP, POLR2B, POLR2C, POLR2D, POLR2E, POLR2F,
POLR2F-AS1, POLR2G, POLR2H, POLR2I, POLR2J, POLR2J2, POLR2J2-UPK3BL1, POLR2J3-UPK3BL2, POLR2J4, POLR2K, POLR2L, POLR2M, POLR3A, POLR3B, POLR3C, POLR3D, POLR3E, POLR3F, POLR3G, POLR3GL, POLR3H, POLR3K, POLRMT, POLRMTP1, POM121,
POM121C, POM121L2, POMGNT1, POMGNT2, POMK, POMP, POMT1, POMT2, POMZP3, PON2, POP1, POP4, POP5, POP7, POPDC1, POPDC1-AS1, POPDC2, POPDC3, POR, PORCN, PORCN-DT, POSTN, POT1, POU2AF1, POU2AF3,
POU2F1, POU2F2, POU2F3, POU3F1, POU4F1, POU5F1, POU6F1, PPA1, PPA2, PPAN, PPAN-P2RY11, PPARA, PPARD, PPARG, PPARGC1A, PPARGC1B, PPAT, PPCDC, PPCS, PPDPF, PPEF1, PPEF2, PPFIA1, PPFIA2, PPFIA3,
PPFIA4, PPFIBP1, PPFIBP2, PPHLN1, PPIA, PPIAP68, PPIB, PPIC, PPID, PPIE, PPIEL, PPIF, PPIG, PPIH, PPIL1, PPIL2, PPIL3, PPIL4, PPIL6, PPIP5K2, PPM1A, PPM1B, PPM1D, PPM1F, PPM1G,
PPM1H, PPM1J, PPM1K, PPM1K-DT, PPM1L, PPM1M, PPM1N, PPME1, PPOX, PPP1CA, PPP1CB, PPP1CC, PPP1R10, PPP1R11, PPP1R12A, PPP1R12A-AS1, PPP1R12B, PPP1R12C, PPP1R13B, PPP1R13B-DT, PPP1R13L, PPP1R14A, PPP1R14B, PPP1R14B-AS1, PPP1R15A,
PPP1R15B, PPP1R16A, PPP1R16B, PPP1R18, PPP1R1C, PPP1R2, PPP1R21, PPP1R27, PPP1R35, PPP1R35-AS1, PPP1R37, PPP1R3A, PPP1R3B, PPP1R3C, PPP1R3D, PPP1R3E, PPP1R3F, PPP1R42, PPP1R7, PPP1R8, PPP1R9A, PPP1R9B, PPP2CA, PPP2CB, PPP2R1A,
PPP2R1B, PPP2R2A, PPP2R2C, PPP2R2D, PPP2R3A, PPP2R3B, PPP2R3C, PPP2R5A, PPP2R5B, PPP2R5C, PPP2R5CP, PPP2R5D, PPP2R5E, PPP3CA, PPP3CA-DT, PPP3CB, PPP3CB-AS1, PPP3CC, PPP3R1, PPP4C, PPP4R1, PPP4R2, PPP4R3A, PPP4R3B, PPP4R3B-DT,
PPP4R4, PPP5C, PPP5D1P, PPP6C, PPP6R1, PPP6R2, PPP6R3, PPRC1, PPT1, PPT2, PPT2-EGFL8, PPTC7, PPWD1, PQBP1, PRADC1, PRAF2, PRAME, PRAME-AS, PRANCR, PRC1, PRCC, PRCP, PRDM1, PRDM10, PRDM10-DT,
PRDM11, PRDM15, PRDM16, PRDM16-DT, PRDM2, PRDM4, PRDM5, PRDM8, PRDM9, PRDX1, PRDX2, PRDX3, PRDX4, PRDX5, PRDX6, PREB, PRECSIT, PRELID1, PRELID2, PRELID3A, PRELID3B, PRELP, PREP, PREPL, PREX1,
PRH1, PRH1-PRR4, PRICKLE1, PRICKLE2, PRICKLE2-AS3, PRICKLE3, PRICKLE4, PRIM1, PRIM2, PRIMPOL, PRKAA1, PRKAB1, PRKAB1-AS1, PRKAB2, PRKACA, PRKACB, PRKAG1, PRKAG2, PRKAG2-AS2, PRKAR1A, PRKAR1B, PRKAR1B-AS1, PRKAR2A, PRKAR2A-AS1, PRKAR2B,
PRKCA, PRKCB, PRKCD, PRKCE, PRKCH, PRKCH-AS1, PRKCH-AS2, PRKCI, PRKCQ, PRKCQ-AS1, PRKCSH, PRKCZ, PRKD2, PRKD3, PRKD3-DT, PRKDC, PRKG1, PRKG1-AS1, PRKG2-AS1, PRKN, PRKRA, PRKRIP1, PRKX, PRKY, PRLHR,
PRLR, PRM2, PRM3, PRMT1, PRMT2, PRMT2IP, PRMT3, PRMT5, PRMT5-DT, PRMT6, PRMT7, PRMT8, PRMT9, PRNP, PROB1, PROCA1, PROCR, PRODHLP, PROK2, PROM2, PRORP, PRORSD1P, PROS1, PROSER1, PROSER2,
PROSER2-AS1, PROSER3, PROX1, PROX1-AS1, PRP4K, PRPF18, PRPF19, PRPF3, PRPF31, PRPF38A, PRPF38AP2, PRPF38B, PRPF39, PRPF39-DT, PRPF4, PRPF40A, PRPF40B, PRPF6, PRPF8, PRPH, PRPS1, PRPSAP1, PRPSAP2, PRR11, PRR12,
PRR13, PRR14, PRR14L, PRR15L, PRR16, PRR3, PRR36, PRR4, PRR5, PRR5-ARHGAP8, PRR5L, PRR7, PRR9, PRRC1, PRRC2A, PRRC2B, PRRC2C, PRRG1, PRRG2, PRRG4, PRRT1, PRRT2, PRRT3-AS1, PRRX1, PRSS12,
PRSS22, PRSS23, PRSS27, PRSS57, PRTFDC1, PRTG, PRTN3, PRUNE1, PRUNE2, PRXL2B, PRXL2C, PSAP, PSAT1, PSCA, PSD, PSD2-AS1, PSD3, PSD3-AS1, PSD4, PSEN1, PSEN2, PSENEN, PSG11, PSIP1, PSKH1,
PSMA1, PSMA2, PSMA3, PSMA3-AS1, PSMA4, PSMA5, PSMA6, PSMA7, PSMB1, PSMB10, PSMB3, PSMB4, PSMB5, PSMB6, PSMB7, PSMB8, PSMB8-AS1, PSMB9, PSMC1, PSMC2, PSMC3, PSMC3IP, PSMC4, PSMC5, PSMC6,
PSMD1, PSMD10, PSMD11, PSMD12, PSMD12P1, PSMD13, PSMD14, PSMD14-DT, PSMD2, PSMD3, PSMD4, PSMD5, PSMD6, PSMD7, PSMD7-DT, PSMD8, PSMD9, PSME1, PSME2, PSME2P3, PSME3, PSME3IP1, PSME4, PSMF1, PSMG1,
PSMG2, PSMG3, PSMG3-AS1, PSMG4, PSORS1C1, PSPC1, PSPH, PSRC1, PSTK, PSTPIP1, PSTPIP2, PTAR1, PTBP1, PTBP2, PTBP3, PTCD1, PTCD2, PTCD3, PTCH1, PTCH2, PTCRA, PTDSS1, PTDSS2, PTEN, PTENP1,
PTENP1-AS, PTER, PTGDS, PTGER1, PTGER2, PTGER3, PTGER4, PTGES, PTGES2, PTGES2-DT, PTGES3, PTGES3L, PTGES3L-AARSD1, PTGFR, PTGFRN, PTGIR, PTGIS, PTGR1, PTGR2, PTGR3, PTGS1, PTGS2, PTH2R, PTK2, PTK2B,
PTK6, PTK7, PTMA, PTMS, PTN, PTOV1, PTOV1-AS1, PTP4A1, PTP4A2, PTPA, PTPDC1, PTPMT1, PTPN1, PTPN11, PTPN12, PTPN13, PTPN14, PTPN18, PTPN2, PTPN21, PTPN22, PTPN23, PTPN23-DT, PTPN4, PTPN6,
PTPN7, PTPN9, PTPRA, PTPRB, PTPRC, PTPRE, PTPRF, PTPRG, PTPRG-AS1, PTPRH, PTPRK, PTPRM, PTPRN, PTPRO, PTPRR, PTPRS, PTPRU, PTRH1, PTRH2, PTRHD1, PTS, PTTG1, PTTG1IP, PTX3, PUDP,
PUF60, PUM1, PUM2, PUM3, PURA, PURB, PURG, PUS1, PUS10, PUS3, PUS7, PUS7L, PUSL1, PVR, PVT1, PWP1, PWP2, PWWP2A, PWWP2B, PWWP3A, PWWP3B, PXDC1, PXDN, PXK, PXMP2,
PXMP4, PXN, PXN-AS1, PXT1, PXYLP1, PYCARD, PYCARD-AS1, PYCR1, PYCR2, PYCR3, PYGB, PYGL, PYGM, PYGO1, PYGO2, PYHIN1, PYM1, PYROXD1, PYROXD2, PYURF, QARS1, QDPR, QKI, QNG1, QPCT,
QPCTL, QRFP, QRICH1, QRSL1, QRSL1P2, QSER1, QSOX1, QSOX2, QTGAL, QTMAN, QTRT1, QTRT2, R3HCC1, R3HCC1L, R3HDM1, R3HDM2, R3HDM2-DT, R3HDM4, RAB10, RAB11A, RAB11AP1, RAB11B, RAB11B-AS1, RAB11FIP1, RAB11FIP2,
RAB11FIP3, RAB11FIP4, RAB11FIP5, RAB12, RAB13, RAB14, RAB15, RAB17, RAB18, RAB1A, RAB1B, RAB20, RAB21, RAB22A, RAB23, RAB24, RAB26, RAB27A, RAB28, RAB29, RAB2A, RAB2B, RAB30, RAB30-DT, RAB31,
RAB32, RAB33A, RAB33B, RAB33B-AS1, RAB34, RAB35, RAB35-AS1, RAB36, RAB37, RAB39A, RAB3A, RAB3C, RAB3D, RAB3GAP1, RAB3GAP2, RAB3IL1, RAB3IP, RAB3IP-DT, RAB40B, RAB40C, RAB43, RAB44, RAB4A, RAB4A-AS1, RAB4B,
RAB5A, RAB5B, RAB5C, RAB5IF, RAB6A, RAB7A, RAB7B, RAB8A, RAB8B, RAB9A, RABAC1, RABEP1, RABEP2, RABEPK, RABGAP1, RABGAP1L, RABGAP1L-AS1, RABGAP1L-DT, RABGEF1, RABGEF1P2, RABGGTA, RABGGTB, RABIF, RABL2A, RABL2B,
RABL3, RABL6, RAC1, RAC2, RAC3, RACGAP1, RACK1, RAD1, RAD17, RAD18, RAD21, RAD21-AS1, RAD23A, RAD23B, RAD50, RAD51, RAD51-AS1, RAD51AP1, RAD51AP2, RAD51B, RAD51C, RAD51D, RAD52, RAD54B, RAD54L,
RAD9A, RAD9B, RADIL, RADX, RAE1, RAET1E, RAET1E-AS1, RAET1G, RAET1K, RAF1, RAG1, RAI1, RAI14, RALA, RALB, RALBP1, RALGAPA1, RALGAPA1P1, RALGAPA2, RALGAPB, RALGDS, RALGPS1, RALGPS2, RALY, RAMAC,
RAMACL, RAMP1, RAMP2, RAN, RANBP1, RANBP10, RANBP17, RANBP2, RANBP3, RANBP3-DT, RANBP6, RANBP9, RANGAP1, RANGRF, RAP1A, RAP1B, RAP1GAP, RAP1GAP2, RAP1GDS1, RAP2A, RAP2B, RAP2C, RAP2C-AS1, RAPGEF1, RAPGEF2,
RAPGEF3, RAPGEF4, RAPGEF6, RAPGEFL1, RAPH1, RARA, RARB, RARG, RARRES2, RARS1, RARS2, RASA1, RASA2, RASA3, RASAL1, RASAL2, RASAL2-AS1, RASD1, RASGEF1B, RASGRF1, RASGRP2, RASGRP3, RASGRP4, RASIP1, RASL10B,
RASL11A, RASL11B, RASL12, RASSF1, RASSF1-AS1, RASSF2, RASSF3, RASSF3-AS1, RASSF4, RASSF5, RASSF7, RASSF8, RASSF8-AS1, RAVER1, RAVER2, RB1, RB1-DT, RB1CC1, RBAK, RBAK-RBAKDN, RBBP4, RBBP5, RBBP6, RBBP7, RBBP8,
RBBP8NL, RBBP9, RBCK1, RBFA, RBFOX2, RBIS, RBKS, RBL1, RBL2, RBM10, RBM12, RBM12B, RBM12B-DT, RBM14, RBM14-RBM4, RBM15, RBM15-AS1, RBM15B, RBM17, RBM18, RBM19, RBM20, RBM22, RBM23, RBM24,
RBM25, RBM26, RBM26-AS1, RBM27, RBM27-POU4F3, RBM28, RBM3, RBM33, RBM33-DT, RBM34, RBM38, RBM39, RBM4, RBM41, RBM42, RBM43, RBM45, RBM47, RBM48, RBM4B, RBM5, RBM6, RBM7, RBM8A, RBMS1,
RBMS2, RBMS3, RBMS3-AS2, RBMS3-AS3, RBMX, RBMX2, RBMXL1, RBP1, RBP2, RBPJ, RBPMS, RBPMS-AS1, RBPMS2, RBSN, RBX1, RC3H1, RC3H1-DT, RC3H2, RCAN1, RCAN3, RCBTB1, RCBTB2, RCC1, RCC1L, RCC2,
RCCD1, RCE1, RCHY1, RCL1, RCN1, RCN2, RCN3, RCOR1, RCOR2, RCOR3, RCSD1, RD3, RDH10, RDH10-AS1, RDH11, RDH13, RDH14, RDH5, RDM1, RDM1P5, RDUR, RDX, RECK, RECQL, RECQL4,
RECQL5, REDIC1, REEP2, REEP3, REEP4, REEP5, REEP6, REL, REL-DT, RELA, RELB, RELCH, RELL1, RELL2, RELN, RELT, REM1, REPIN1, REPS1, RER1, RERE, RERG, RERG-AS1, RESF1, REST,
RET, RETREG1, RETREG2, RETREG3, RETSAT, REV1, REV3L, REX1BD, REXO1, REXO2, REXO4, REXO5, RF02164, RFC1, RFC2, RFC3, RFC4, RFC5, RFESD, RFFL, RFK, RFNG, RFPL3S, RFT1, RFTN1,
RFWD3, RFX1, RFX2, RFX2-AS1, RFX3, RFX5, RFX5-AS1, RFX7, RFX8, RFXANK, RFXAP, RGCC, RGL1, RGL2, RGL3, RGL4, RGMA, RGMB, RGMB-AS1, RGP1, RGPD8, RGS1, RGS10, RGS12, RGS14,
RGS16, RGS18, RGS19, RGS2, RGS20, RGS22, RGS3, RGS4, RGS5, RGS9, RGS9BP, RGSL1, RHBDD1, RHBDD2, RHBDD3, RHBDF1, RHBDF2, RHBG, RHCE, RHEB, RHEBL1, RHEX, RHNO1, RHOA, RHOB,
RHOBTB1, RHOBTB2, RHOBTB2-AS1, RHOBTB3, RHOC, RHOD, RHOF, RHOG, RHOH, RHOJ, RHOQ, RHOT1, RHOT2, RHOXF1-AS1, RHOXF1P1, RHOXF1P2, RHPN1, RHPN1-AS1, RHPN2, RIBC1, RIBC2, RIC1, RIC8A, RIC8B, RICTOR,
RIDA, RIF1, RIGI, RIIAD1, RILP, RILPL1, RILPL2, RIMKLB, RIMOC1, RIMS2, RIN1, RIN2, RIN3, RING1, RINL, RINT1, RIOK1, RIOK2, RIOK3, RIOX1, RIOX2, RIPK1, RIPK2, RIPOR1, RIPOR2,
RIPOR3, RIPOR3-AS1, RIPPLY2, RIT1, RITA1, RLF, RLIG1, RLIM, RLIMP1, RLIMP3, RMC1, RMDN1, RMDN2, RMDN3, RMI1, RMI2, RMND1, RMND5A, RMND5B, RMP24, RMP24P1, RMP64, RMRP, RN7SK, RN7SKP106,
RN7SKP11, RN7SKP114, RN7SKP116, RN7SKP134, RN7SKP175, RN7SKP190, RN7SKP192, RN7SKP241, RN7SKP272, RN7SKP276, RN7SKP297, RN7SKP91, RN7SKP92, RN7SKP94, RN7SL1, RN7SL108P, RN7SL113P, RN7SL14P, RN7SL15P, RN7SL192P, RN7SL2, RN7SL3, RN7SL300P, RN7SL307P, RN7SL30P,
RN7SL337P, RN7SL346P, RN7SL36P, RN7SL371P, RN7SL382P, RN7SL38P, RN7SL408P, RN7SL444P, RN7SL446P, RN7SL471P, RN7SL473P, RN7SL499P, RN7SL4P, RN7SL51P, RN7SL521P, RN7SL525P, RN7SL592P, RN7SL615P, RN7SL622P, RN7SL624P, RN7SL63P, RN7SL653P, RN7SL672P, RN7SL688P, RN7SL692P,
RN7SL731P, RN7SL738P, RN7SL741P, RN7SL748P, RN7SL749P, RN7SL774P, RN7SL807P, RN7SL824P, RN7SL832P, RN7SL846P, RN7SL89P, RNA5S12, RNA5S17, RNA5SP119, RNA5SP124, RNA5SP130, RNA5SP131, RNA5SP146, RNA5SP152, RNA5SP155, RNA5SP158, RNA5SP174, RNA5SP180, RNA5SP184, RNA5SP201,
RNA5SP202, RNA5SP208, RNA5SP21, RNA5SP211, RNA5SP215, RNA5SP221, RNA5SP257, RNA5SP273, RNA5SP277, RNA5SP281, RNA5SP283, RNA5SP298, RNA5SP304, RNA5SP31, RNA5SP321, RNA5SP335, RNA5SP352, RNA5SP364, RNA5SP390, RNA5SP40, RNA5SP41, RNA5SP42, RNA5SP428, RNA5SP429, RNA5SP44,
RNA5SP441, RNA5SP452, RNA5SP478, RNA5SP481, RNA5SP490, RNA5SP492, RNA5SP493, RNA5SP499, RNA5SP50, RNA5SP505, RNA5SP506, RNA5SP60, RNA5SP85, RNA5SP89, RNASE11, RNASE2, RNASE3, RNASE4, RNASE6, RNASEH1, RNASEH1-DT, RNASEH2A, RNASEH2B, RNASEH2C, RNASEK,
RNASEK-C17orf49, RNASEL, RNASET2, RND1, RND2, RND3, RNF10, RNF103, RNF103-CHMP3, RNF11, RNF111, RNF113A, RNF114, RNF115, RNF121, RNF122, RNF123, RNF125, RNF126, RNF128, RNF13, RNF130, RNF135, RNF138, RNF139,
RNF139-DT, RNF14, RNF141, RNF144A, RNF144B, RNF145, RNF146, RNF149, RNF150, RNF152, RNF157-AS1, RNF166, RNF167, RNF168, RNF169, RNF170, RNF181, RNF185, RNF187, RNF19A, RNF19B, RNF2, RNF20, RNF207, RNF212,
RNF212B, RNF213, RNF213-AS1, RNF214, RNF216, RNF216P1, RNF217, RNF217-AS1, RNF220, RNF224, RNF227, RNF24, RNF25, RNF26, RNF31, RNF32, RNF32-DT, RNF34, RNF38, RNF4, RNF40, RNF41, RNF43, RNF44, RNF5,
RNF6, RNF7, RNF8, RNFT1, RNFT1-DT, RNFT2, RNGTT, RNH1, RNLS, RNMT, RNPC3, RNPC3-DT, RNPEP, RNPEPL1, RNPS1, RNU1-1, RNU1-108P, RNU1-19P, RNU1-2, RNU1-32P, RNU1-38P, RNU1-67P, RNU1-7P, RNU11, RNU12,
RNU2-17P, RNU2-2, RNU2-32P, RNU2-4P, RNU2-63P, RNU2-69P, RNU2-6P, RNU4-1, RNU4-2, RNU4-33P, RNU4-41P, RNU4-47P, RNU4-51P, RNU4-59P, RNU4-71P, RNU4-83P, RNU4-86P, RNU4-92P, RNU4-9P, RNU4ATAC, RNU4ATAC11P, RNU5A-1, RNU5A-8P, RNU5B-1, RNU5D-1,
RNU5E-1, RNU5E-4P, RNU5E-6P, RNU5F-1, RNU5F-7P, RNU6-1, RNU6-1012P, RNU6-1034P, RNU6-1039P, RNU6-1105P, RNU6-1110P, RNU6-112P, RNU6-1160P, RNU6-1177P, RNU6-1189P, RNU6-118P, RNU6-1213P, RNU6-1223P, RNU6-1227P, RNU6-1231P, RNU6-1257P, RNU6-1262P, RNU6-1276P, RNU6-1306P, RNU6-163P,
RNU6-169P, RNU6-178P, RNU6-188P, RNU6-2, RNU6-220P, RNU6-22P, RNU6-230P, RNU6-268P, RNU6-269P, RNU6-32P, RNU6-378P, RNU6-398P, RNU6-403P, RNU6-409P, RNU6-414P, RNU6-416P, RNU6-433P, RNU6-463P, RNU6-466P, RNU6-535P, RNU6-539P, RNU6-553P, RNU6-55P, RNU6-560P, RNU6-563P,
RNU6-564P, RNU6-565P, RNU6-628P, RNU6-643P, RNU6-653P, RNU6-657P, RNU6-665P, RNU6-7, RNU6-720P, RNU6-748P, RNU6-750P, RNU6-752P, RNU6-784P, RNU6-797P, RNU6-8, RNU6-813P, RNU6-818P, RNU6-821P, RNU6-842P, RNU6-883P, RNU6-884P, RNU6-89P, RNU6-9, RNU6-900P, RNU6-921P,
RNU6-925P, RNU6-927P, RNU6-929P, RNU6-92P, RNU6-947P, RNU6-951P, RNU6-952P, RNU6-960P, RNU6-990P, RNU6-991P, RNU6-992P, RNU6-993P, RNU6-999P, RNU6ATAC, RNU6ATAC32P, RNU7-1, RNU7-148P, RNU7-153P, RNU7-193P, RNU7-195P, RNU7-27P, RNU7-45P, RNU7-51P, RNU7-97P, RNVU1-14,
RNVU1-15, RNVU1-18, RNVU1-19, RNVU1-2, RNVU1-21, RNVU1-22, RNVU1-23, RNVU1-24, RNVU1-26, RNVU1-27, RNVU1-28, RNVU1-2A, RNVU1-3, RNVU1-34, RNVU1-4, RNVU1-6, RNVU1-7, RNY1, RNY1P1, RNY3P11, RNY4, RNY4P16, RNY4P20, RNY4P37, RO60,
ROBO1, ROBO2, ROBO3, ROBO4, ROCK1, ROCK2, ROGDI, ROM1, ROMO1, ROPN1L, ROR1, ROR1-AS1, ROR2, RORA, RORA-AS1, RORB, ROS1, RP2, RP9, RPA1, RPA2, RPA3, RPAIN, RPAP1, RPAP2,
RPAP3, RPE, RPE65, RPEL1, RPF1, RPF2, RPGR, RPGRIP1, RPGRIP1L, RPH3AL, RPH3AL-AS1, RPIA, RPL10, RPL10A, RPL10AP4, RPL10P15, RPL11, RPL12, RPL12P25, RPL13, RPL13A, RPL13AP20, RPL13P, RPL13P5, RPL14,
RPL15, RPL17, RPL17-C18orf32, RPL17P21, RPL17P41, RPL18, RPL18A, RPL18P10, RPL18P4, RPL19, RPL19P14, RPL21, RPL21P1, RPL21P117, RPL21P18, RPL21P2, RPL21P42, RPL21P52, RPL21P68, RPL21P7, RPL21P78, RPL21P9, RPL21P91, RPL21P92, RPL21P96,
RPL22, RPL22L1, RPL22P19, RPL23, RPL23A, RPL23AP5, RPL23AP66, RPL23AP7, RPL23AP79, RPL23AP82, RPL24, RPL26, RPL26L1, RPL26L1-AS1, RPL26P12, RPL26P5, RPL27, RPL27A, RPL28, RPL29, RPL3, RPL30, RPL30P12, RPL30P9, RPL31,
RPL31P7, RPL32, RPL32P27, RPL32P3, RPL32P37, RPL34, RPL34-DT, RPL34P31, RPL34P6, RPL35, RPL35A, RPL35P10, RPL36, RPL36A, RPL36A-HNRNPH2, RPL36AL, RPL36AP14, RPL36AP48, RPL36P10, RPL36P11, RPL37, RPL37A, RPL37A-DT, RPL37AP9, RPL38,
RPL39, RPL39L, RPL4, RPL41, RPL4P6, RPL5, RPL5P11, RPL5P24, RPL6, RPL6P5, RPL7, RPL7A, RPL7AP47, RPL7AP58, RPL7AP82, RPL7AP83, RPL7L1, RPL7P23, RPL7P38, RPL7P50, RPL7P52, RPL8, RPL8P5, RPL9, RPL9P14,
RPLP0, RPLP0P10, RPLP0P12, RPLP1, RPLP1P13, RPLP2, RPLP2P4, RPN1, RPN2, RPP14, RPP21, RPP25L, RPP30, RPP38, RPP38-DT, RPP40, RPPH1, RPRD1A, RPRD1B, RPRD2, RPRM, RPS10, RPS10-NUDT3, RPS11, RPS11P4,
RPS12, RPS13, RPS13P6, RPS14, RPS15, RPS15A, RPS15AP1, RPS15AP29, RPS15AP4, RPS15P1, RPS16, RPS16P6, RPS17, RPS17P6, RPS17P7, RPS18, RPS18P1, RPS18P7, RPS19, RPS19BP1, RPS2, RPS20, RPS20P20, RPS20P28, RPS20P29,
RPS21, RPS21-DT, RPS23, RPS24, RPS24P12, RPS25, RPS25P10, RPS26, RPS26P22, RPS26P9, RPS27, RPS27A, RPS27AP6, RPS27AP8, RPS27L, RPS27P1, RPS27P26, RPS28, RPS29, RPS2P32, RPS2P46, RPS3, RPS3A, RPS3AP18, RPS3AP20,
RPS3AP42, RPS4X, RPS4XP16, RPS4Y1, RPS5, RPS6, RPS6KA1, RPS6KA2, RPS6KA3, RPS6KA5, RPS6KB1, RPS6KB2, RPS6KC1, RPS6KL1, RPS7, RPS7P1, RPS8, RPS8P8, RPS9, RPSA, RPSAP31, RPSAP46, RPSAP52, RPSAP65, RPSAP74,
RPTOR, RPUSD1, RPUSD2, RPUSD3, RPUSD4, RRAD, RRAGA, RRAGB, RRAGC, RRAGC-DT, RRAS, RRAS2, RRBP1, RREB1, RRM1, RRM2, RRM2B, RRM2P2, RRN3, RRN3P1, RRP1, RRP12, RRP15, RRP1B, RRP36,
RRP7A, RRP7BP, RRP8, RRP9, RRS1, RRS1-DT, RS1, RSAD1, RSAD2, RSBN1, RSBN1L, RSF1, RSL1D1, RSL24D1, RSPH1, RSPH1-DT, RSPH14, RSPH3, RSPH4A, RSPO2, RSPO3, RSPRY1, RSRC1, RSRC2, RSRP1,
RSU1, RTBDN, RTBDN-AS1, RTCA, RTCB, RTEL1, RTEL1-TNFRSF6B, RTF1, RTF2, RTKN, RTKN2, RTL10, RTL3, RTL5, RTL6, RTL8A, RTL8B, RTL8C, RTN2, RTN3, RTN4, RTN4IP1, RTN4R, RTN4RL1, RTN4RL2,
RTP4, RTRAF, RTTN, RUBCN, RUBCNL, RUFY1, RUFY2, RUFY3, RUFY4, RUMY1, RUMY2, RUMY4, RUNDC1, RUNDC3A, RUNDC3B, RUNX1T1, RUNX2, RUNX3, RUSC1, RUSC1-AS1, RUSC2, RUSF1, RUSF1-DT, RUVBL1, RUVBL2,
RWDD1, RWDD2A, RWDD2B, RWDD3, RWDD3-DT, RWDD4, RXFP1, RXFP2, RXFP4, RXRA, RXRB, RXYLT1, RYK, RYR3, RYR3-DT, S100A1, S100A10, S100A11, S100A12, S100A13, S100A14, S100A16, S100A2, S100A3, S100A4,
S100A5, S100A6, S100A8, S100A9, S100B, S100P, S100PBP, S100Z, S1PR1, S1PR2, S1PR3, SAAL1, SAC3D1, SACK1A, SACK1A-AS1, SACK1D, SACK1F, SACK1G, SACK1H, SACM1L, SACS, SAE1, SAFB, SAFB2, SAG,
SAILR, SALL1, SALL2, SALL4, SALRNA2, SAMD10, SAMD11, SAMD13, SAMD14, SAMD15, SAMD3, SAMD4A, SAMD4B, SAMD5, SAMD8, SAMD9, SAMD9L, SAMHD1, SAMM50, SAMMSON, SAMSN1, SAMSN1-AS1, SAMTOR, SANBR, SAP130,
SAP18, SAP30, SAP30-DT, SAP30BP, SAP30BP-AS1, SAP30L, SAP30L-AS1, SAPCD2, SAR1A, SAR1B, SARAF, SARM1, SARNP, SARS1, SARS2, SART1, SART3, SASH1, SASH3, SASS6, SAT1, SAT1-DT, SAT2, SATB1, SATB2,
SATB2-AS1, SAV1, SAXO1, SAXO2, SAXO5, SAXO6, SAYSD1, SBDS, SBDSP1, SBF1, SBF2, SBF2-AS1, SBK1, SBNO1, SBNO1-AS1, SBNO2, SC5D, SCAANT1, SCAF1, SCAF11, SCAF4, SCAF8, SCAI, SCAMP1, SCAMP1-AS1,
SCAMP2, SCAMP3, SCAMP4, SCAMP5, SCAND1, SCAND3, SCAND3-AS1, SCAP, SCAPER, SCARA5, SCARB1, SCARB2, SCARF1, SCARF2, SCARNA13, SCARNA16, SCARNA17, SCARNA2, SCARNA4, SCAT1, SCAT2, SCAT8, SCCPDH, SCD, SCD5,
SCDAL, SCFD1, SCFD2, SCG2, SCG5, SCHIP1, SCIMP, SCIRT, SCLT1, SCLY, SCMH1, SCMH1-DT, SCML1, SCML2, SCML4, SCN1B, SCN2A, SCN2B, SCN3B, SCN4B, SCN5A, SCN8A, SCN9A, SCNN1A, SCO1,
SCO2, SCOC, SCP2, SCPEP1, SCRIB, SCRN1, SCRN2, SCRN3, SCRT1, SCRT2, SCTR, SCUBE1-AS1, SCUBE2, SCYL1, SCYL2, SCYL2P1, SCYL3, SDAD1, SDAD1P1, SDC2, SDC3, SDC4, SDCBP, SDCBP2, SDCBP2-AS1,
SDCCAG8, SDE2, SDF2, SDF2L1, SDF4, SDHA, SDHAF1, SDHAF2, SDHAF3, SDHAF4, SDHAP1, SDHAP2, SDHB, SDHC, SDHD, SDK1, SDK1-AS1, SDK2, SDR39U1, SDR42E1, SDS, SDSL, SEC11A, SEC11C, SEC13,
SEC14L1, SEC14L2, SEC14L5, SEC16A, SEC1P, SEC22A, SEC22B, SEC22C, SEC23A, SEC23A-AS1, SEC23B, SEC23IP, SEC24A, SEC24AP1, SEC24B, SEC24B-AS1, SEC24C, SEC24D, SEC31A, SEC61A1, SEC61A2, SEC61B, SEC61G, SEC61G-DT, SEC62,
SEC63, SECISBP2, SECISBP2L, SECTM1, SEH1L, SEL1L, SEL1L2, SEL1L3, SELE, SELENBP1, SELENOF, SELENOH, SELENOI, SELENOK, SELENOM, SELENON, SELENOO, SELENOOLP, SELENOP, SELENOS, SELENOT, SELENOW, SELPLG, SEM1, SEMA3A,
SEMA3B, SEMA3C, SEMA3D, SEMA3G, SEMA4B, SEMA4C, SEMA4D, SEMA4G, SEMA5B, SEMA6A, SEMA6B, SEMA6C, SEMA7A, SENCR, SENP1, SENP2, SENP3, SENP5, SENP6, SENP7, SENP8, SEPHS1, SEPSECS, SEPTIN1, SEPTIN10,
SEPTIN11, SEPTIN2, SEPTIN4-AS1, SEPTIN5, SEPTIN7, SEPTIN7-DT, SEPTIN7P13, SEPTIN7P2, SEPTIN7P9, SEPTIN8, SEPTIN9, SERAC1, SERBP1, SERF2, SERGEF, SERHL, SERHL2, SERINC1, SERINC2, SERINC3, SERINC4, SERINC5, SERP1, SERPINA3, SERPINB1,
SERPINB2, SERPINB5, SERPINB6, SERPINB8, SERPINB9, SERPINE1, SERPINE2, SERPINF1, SERPING1, SERPINH1, SERPINI1, SERTAD1, SERTAD2, SERTAD3, SERTAD3-AS1, SERTAD4, SERTM1, SERTM2, SESN1, SESN2, SESN3, SESTD1, SET, SETBP1, SETBP1-DT,
SETD1A, SETD1B, SETD2, SETD3, SETD4, SETD5, SETD6, SETD9, SETDB1, SETDB2, SETMAR, SETX, SEZ6, SEZ6L, SEZ6L2, SF1, SF3A1, SF3A2, SF3A3, SF3B1, SF3B2, SF3B3, SF3B4, SF3B5, SF3B6,
SFI1, SFMBT1, SFMBT2, SFN, SFPQ, SFR1, SFRP1, SFRP4, SFSWAP, SFT2D1, SFT2D2, SFT2D3, SFTA2, SFXN1, SFXN2, SFXN3, SFXN4, SFXN5, SGCB, SGF29, SGIP1, SGK1, SGK3, SGMS1, SGMS2,
SGO1, SGO2, SGPL1, SGPP1, SGPP2, SGSH, SGSM1, SGSM2, SGSM3, SGTA, SGTB, SH2B1, SH2B2, SH2B3, SH2D2A, SH2D3A, SH2D3C, SH2D4A, SH2D5, SH2D6, SH2D7, SH3BGR, SH3BGRL, SH3BGRL2, SH3BGRL3,
SH3BP1, SH3BP2, SH3BP4, SH3BP5, SH3BP5L, SH3D19, SH3GL1, SH3GLB1, SH3GLB2, SH3KBP1, SH3PXD2A-AS1, SH3PXD2B, SH3RF1, SH3RF2, SH3TC1, SH3TC2-DT, SH3YL1, SHANK1, SHANK2, SHARPIN, SHB, SHBG, SHC1, SHC2, SHC3,
SHC4, SHCBP1, SHF, SHFL, SHH, SHISA2, SHISA4, SHISA5, SHISA8, SHISAL1, SHKBP1, SHLD1, SHLD2, SHLD3, SHMT1, SHMT2, SHOC1, SHOC2, SHOX2, SHPK, SHPRH, SHQ1, SHROOM2, SHROOM3, SHTN1,
SI, SIAE, SIAH1, SIAH2, SIDT2, SIGIRR, SIGLEC10, SIGLEC6, SIGLECL1, SIGMAR1, SIK2, SIK3, SIKE1, SIL1, SIM2, SIN3A, SIN3B, SINHCAF, SIPA1, SIPA1L1, SIPA1L1-AS1, SIPA1L3, SIRAL1, SIRAL2, SIRPA,
SIRPB1, SIRPB2, SIRPG, SIRPG-AS1, SIRT1, SIRT2, SIRT3, SIRT4, SIRT5, SIRT6, SIRT7, SIVA1, SIX2, SIX4, SIX5, SKA1, SKA2, SKA3, SKAP1-AS2, SKAP2, SKI, SKIC2, SKIC3, SKIC8, SKIDA1,
SKIL, SKOR1, SKP1, SKP2, SLA, SLA2, SLAIN2, SLAMF1, SLAMF6, SLAMF7, SLAMF8, SLBP, SLC10A3, SLC10A4, SLC10A6, SLC10A7, SLC11A1, SLC11A2, SLC12A2, SLC12A2-DT, SLC12A4, SLC12A6, SLC12A7, SLC12A8, SLC12A9,
SLC12A9-AS1, SLC13A3, SLC15A3, SLC15A4, SLC16A1, SLC16A10, SLC16A13, SLC16A3, SLC16A5, SLC16A6, SLC16A7, SLC16A9, SLC17A2, SLC17A5, SLC17A7, SLC17A9, SLC18A1, SLC18B1, SLC19A1, SLC19A2, SLC1A2, SLC1A2-AS1, SLC1A3, SLC1A4, SLC1A5,
SLC1A6, SLC20A1, SLC20A2, SLC22A11, SLC22A15, SLC22A17, SLC22A23, SLC22A31, SLC22A4, SLC22A5, SLC24A1, SLC24A2, SLC24A3, SLC24A4, SLC25A1, SLC25A10, SLC25A11, SLC25A12, SLC25A14, SLC25A15, SLC25A16, SLC25A17, SLC25A18, SLC25A19, SLC25A20,
SLC25A21, SLC25A22, SLC25A23, SLC25A24, SLC25A25, SLC25A26, SLC25A27, SLC25A28, SLC25A29, SLC25A3, SLC25A32, SLC25A33, SLC25A35, SLC25A36, SLC25A37, SLC25A38, SLC25A39, SLC25A4, SLC25A40, SLC25A42, SLC25A43, SLC25A44, SLC25A45, SLC25A46, SLC25A5,
SLC25A5-AS1, SLC25A51, SLC25A53, SLC25A6, SLC25A6P1, SLC26A11, SLC26A2, SLC26A4, SLC26A6, SLC26A7, SLC26A8, SLC26A9, SLC27A1, SLC27A3, SLC27A4, SLC27A5, SLC27A6, SLC28A2-AS1, SLC29A1, SLC29A2, SLC29A3, SLC2A1, SLC2A1-DT, SLC2A10, SLC2A11,
SLC2A12, SLC2A14, SLC2A3, SLC2A4, SLC2A4RG, SLC2A5, SLC2A6, SLC2A8, SLC2A9, SLC2A9-AS1, SLC30A1, SLC30A3, SLC30A5, SLC30A6, SLC30A6-DT, SLC30A7, SLC30A9, SLC31A1, SLC31A2, SLC33A1, SLC33A2, SLC34A1, SLC35A1, SLC35A2, SLC35A3,
SLC35A4, SLC35A5, SLC35B1, SLC35B2, SLC35B3, SLC35B4, SLC35C1, SLC35D1, SLC35D4, SLC35E1, SLC35E2B, SLC35E3, SLC35E4, SLC35F2, SLC35F3, SLC35F4, SLC35F5, SLC35F6, SLC35G1, SLC35G2, SLC35H1, SLC36A1, SLC36A4, SLC37A1, SLC37A2,
SLC37A3, SLC37A4, SLC38A1, SLC38A10, SLC38A11, SLC38A12, SLC38A2, SLC38A2-AS1, SLC38A4-AS1, SLC38A6, SLC38A7, SLC38A9, SLC39A1, SLC39A10, SLC39A11, SLC39A13, SLC39A13-AS1, SLC39A14, SLC39A2, SLC39A3, SLC39A4, SLC39A6, SLC39A7, SLC39A8, SLC39A9,
SLC3A1, SLC3A2, SLC40A1, SLC41A1, SLC41A2, SLC41A3, SLC41A3-AS1, SLC43A1, SLC43A2, SLC43A3, SLC44A1, SLC44A2, SLC44A3, SLC44A3-AS1, SLC45A3, SLC45A4, SLC46A1, SLC46A3, SLC47A1, SLC48A1, SLC49A3, SLC49A4, SLC4A1AP, SLC4A2, SLC4A4,
SLC4A5, SLC4A7, SLC4A8, SLC50A1, SLC52A2, SLC5A2, SLC5A3, SLC5A6, SLC60A1, SLC60A2, SLC60A2-DT, SLC61A1, SLC66A1, SLC66A2, SLC66A3, SLC67A1, SLC67A2, SLC68A1, SLC6A11, SLC6A12, SLC6A17, SLC6A6, SLC6A8, SLC71A1, SLC71A2,
SLC71A3P, SLC75A1, SLC7A1, SLC7A11, SLC7A2, SLC7A5, SLC7A5P1, SLC7A6, SLC7A6OS, SLC7A7, SLC7A8, SLC8A1, SLC8A2, SLC8A3, SLC8B1, SLC9A1, SLC9A2, SLC9A3, SLC9A3-OT1, SLC9A5, SLC9A6, SLC9A7, SLC9A8, SLC9A9, SLC9B1,
SLC9B2, SLC9C1, SLC9C2, SLC9D1, SLCO1A2, SLCO2B1, SLCO3A1, SLCO4A1, SLCO4A1-AS1, SLCO4C1, SLCO5A1, SLCO5A1-AS1, SLEAR, SLF1, SLF2, SLFN11, SLFN12, SLFN13, SLFN5, SLIRP, SLIRP-OT1, SLIT2, SLITRK3, SLITRK4, SLITRK5,
SLK, SLMAP, SLPI, SLTM, SLU7, SLX4, SLX4IP, SLX9, SMAD1, SMAD2, SMAD3, SMAD3-AS1, SMAD4, SMAD5, SMAD6, SMAD7, SMAGP, SMAP1, SMAP2, SMARCA2, SMARCA4, SMARCA5, SMARCAD1, SMARCAD1-DT, SMARCAL1,
SMARCB1, SMARCC1, SMARCC2, SMARCD1, SMARCD2, SMARCD3, SMARCE1, SMASR, SMC1A, SMC1B, SMC2, SMC3, SMC4, SMC5, SMC6, SMCHD1, SMCO3, SMCO4, SMCR8, SMDT1, SMG1, SMG1P1, SMG1P3, SMG1P5, SMG5,
SMG6, SMG7, SMG7-AS1, SMG8, SMG9, SMIM1, SMIM10, SMIM10L1, SMIM10L2B, SMIM12, SMIM13, SMIM14, SMIM14-DT, SMIM15, SMIM19, SMIM2-AS1, SMIM20, SMIM26, SMIM29, SMIM30, SMIM35, SMIM5, SMIM7, SMKR1, SMN2,
SMNDC1, SMOC2, SMOX, SMPD1, SMPD2, SMPD3, SMPD4, SMPD4BP, SMPDL3B, SMS, SMTN, SMU1, SMUG1, SMUG1-AS1, SMURF1, SMURF2, SMYD2, SMYD3, SMYD3-AS1, SMYD4, SMYD5, SNAI1, SNAI2, SNAI3, SNAI3-AS1,
SNAP23, SNAP25, SNAP25-AS1, SNAP29, SNAP47, SNAPC1, SNAPC2, SNAPC3, SNAPC4, SNAPC5, SNAPIN, SNCAIP-AS2, SNCAIP-AS3, SNCB, SNCG, SND1, SNED1, SNF8, SNHG1, SNHG10, SNHG11, SNHG12, SNHG15, SNHG16, SNHG17,
SNHG19, SNHG20, SNHG21, SNHG25, SNHG26, SNHG28, SNHG29, SNHG3, SNHG31, SNHG32, SNHG33, SNHG4, SNHG5, SNHG7, SNHG8, SNIP1, SNN, SNORA13, SNORA14B, SNORA16A, SNORA17A, SNORA17B, SNORA18, SNORA21, SNORA22B,
SNORA24, SNORA25, SNORA26, SNORA38, SNORA48, SNORA49, SNORA50C, SNORA57, SNORA62, SNORA63, SNORA64, SNORA71D, SNORA73A, SNORA73B, SNORA74C-1, SNORA78, SNORA7A, SNORA84, SNORA9, SNORD101, SNORD104, SNORD105, SNORD118, SNORD12, SNORD12B,
SNORD12C, SNORD13, SNORD15A, SNORD17, SNORD1A, SNORD1B, SNORD1C, SNORD2, SNORD24, SNORD25, SNORD26, SNORD27, SNORD35B, SNORD3D, SNORD3J, SNORD42B, SNORD43, SNORD45C, SNORD46, SNORD48, SNORD49A, SNORD5, SNORD54, SNORD55, SNORD58B,
SNORD59A, SNORD60, SNORD61, SNORD65, SNORD73B, SNORD83B, SNORD84, SNORD93, SNORD95, SNRK, SNRNP200, SNRNP25, SNRNP27, SNRNP35, SNRNP40, SNRNP48, SNRNP70, SNRPA, SNRPA1, SNRPA1-DT, SNRPB, SNRPB2, SNRPC, SNRPD1, SNRPD2

Factor: CDK8 (cyclin dependent kinase 8)
